L-serine O-acetyltransferase activity
Pseudomonas aeruginosa PAO1, Gene Ontology annotations

Catalysis of the reaction: L-serine + acetyl-CoA = O-acetyl-L-serine + CoA.

Identifier: GO:0009001
Parent terms: is a serine O-acyltransferase activity; is a O-acetyltransferase activity; is a amino acid acyltransferase activity
Aspect: molecular function
Evidence codes: IBA biological aspect of ancestor; IEA electronic annotation

Genes annotated directly (2):
- PA2105 (acetyltransferase): enables, IEA; IBA
- cysE (O-acetylserine synthase): enables, IEA; IBA
